Equus caballus: curated Gene Ontology annotations (part 4 of 6)
Source: UniProt-GOA
Evidence codes: EXP inferred from experiment; IDA direct assay; IMP mutant phenotype; IPI physical interaction; ISS sequence or structural similarity; NAS non-traceable author statement; TAS traceable author statement

distal tubule development (biological process, GO:0072017)
- TFAP2B: involved in, ISS

dopamine catabolic process (biological process, GO:0042420)
- DBH: involved in, ISS

ductus arteriosus closure (biological process, GO:0097070)
- TFAP2B: involved in, ISS
- A2T0Y1: involved in, ISS

embryonic digestive tract development (biological process, GO:0048566)
- TGFB2: involved in, ISS

embryonic placenta development (biological process, GO:0001892)
- IGF2: involved in, ISS

embryonic placenta morphogenesis (biological process, GO:0060669)
- IGF2: involved in, ISS

embryonic skeletal system development (biological process, GO:0048706)
- SULF1: involved in, ISS

endochondral bone morphogenesis (biological process, GO:0060350)
- BMPR1B: involved in, ISS
- BMPR2 (Bone morphogenetic protein receptor type-2): involved in, ISS

endochondral ossification (biological process, GO:0001958)
- Scx: involved in, ISS

endocrine process (biological process, GO:0050886)
- CHGA: involved in, NAS PMID:11039590

endoplasmic reticulum organization (biological process, GO:0007029)
- CAV2: involved in, ISS

endothelial cell chemotaxis (biological process, GO:0035767)
- VEGFA: involved in, ISS

endothelial cell proliferation (biological process, GO:0001935)
- CD34: involved in, ISS

endothelial tube morphogenesis (biological process, GO:0061154)
- CTNNB1: involved in, ISS

endothelin receptor signaling pathway (biological process, GO:0086100)
- EDNRB: involved in, ISS

energy homeostasis (biological process, GO:0097009)
- PPARGC1A: involved in, ISS

entrainment of circadian clock (biological process, GO:0009649)
- CHRM1: involved in, ISS (occurs in pinealocyte)

entrainment of circadian clock by photoperiod (biological process, GO:0043153)
- TP53: involved in, ISS

eosinophil chemotaxis (biological process, GO:0048245)
- B1AB88: involved in, ISS

eosinophil degranulation (biological process, GO:0043308)
- B1AB88: involved in, ISS

ephrin receptor signaling pathway (biological process, GO:0048013)
- EPHA4: involved in, ISS

epithelial cell differentiation (biological process, GO:0030855)
- TGFB2: acts upstream of, ISS

epithelial cell proliferation involved in renal tubule morphogenesis (biological process, GO:2001013)
- MTSS1: involved in, ISS

epithelial cell proliferation involved in salivary gland morphogenesis (biological process, GO:0060664)
- NKX3-1: involved in, ISS

epithelial structure maintenance (biological process, GO:0010669)
- CXADR: involved in, ISS

epithelial to mesenchymal transition (biological process, GO:0001837)
- TGFB1: involved in, ISS
- BMP2: involved in, ISS
- TGFB2: involved in, ISS
- Q8MKB4 (Noggin): involved in, ISS

erythrocyte development (biological process, GO:0048821)
- MED1: involved in, ISS

erythrocyte differentiation (biological process, GO:0030218)
- EPO: involved in, ISS

erythropoietin-mediated signaling pathway (biological process, GO:0038162)
- EPO: involved in, ISS

esophagus smooth muscle contraction (biological process, GO:0014846)
- SULF1: involved in, ISS

establishment of endothelial barrier (biological process, GO:0061028)
- PDE4D (Phosphodiesterase): involved in, ISS
- PDE2A: involved in, ISS

establishment of skin barrier (biological process, GO:0061436)
- IL18: involved in, ISS

establishment of synaptic specificity at neuromuscular junction (biological process, GO:0007529)
- F2R: involved in, ISS

exocytosis (biological process, GO:0006887)
- B1AB88: involved in, ISS

exploration behavior (biological process, GO:0035640)
- HTR1A: involved in, ISS

extracellular exosome assembly (biological process, GO:0071971)
- CD34: involved in, ISS

extracellular matrix assembly (biological process, GO:0085029)
- TGFB1: involved in, ISS
- E0A923: involved in, ISS

extracellular matrix disassembly (biological process, GO:0022617)
- MMP13: involved in, ISS

extracellular matrix organization (biological process, GO:0030198)
- IBSP: involved in, ISS

extrinsic apoptotic signaling pathway (biological process, GO:0097191)
- TGFB1: involved in, ISS
- F6R6C2 (MLLT11 transcription factor 7 cofactor): involved in, ISS
- E0A923: involved in, ISS
- TGFB2: involved in, ISS

eye development (biological process, GO:0001654)
- TGFB2: involved in, ISS

eyelid development in camera-type eye (biological process, GO:0061029)
- INHBA: involved in, ISS

face morphogenesis (biological process, GO:0060325)
- TGFB3: involved in, ISS

fatty acid omega-oxidation (biological process, GO:0010430)
- ADH5: involved in, ISS

female gonad development (biological process, GO:0008585)
- NR5A1 (Steroidogenic factor 1): involved in, ISS

female pregnancy (biological process, GO:0007565)
- NPPA: involved in, ISS
- A2T0Y1: involved in, ISS

fertilization (biological process, GO:0009566)
- CRISP3: involved in, NAS PMID:9748582

flagellated sperm motility (biological process, GO:0030317)
- TEKT3: involved in, ISS

follicle-stimulating hormone signaling pathway (biological process, GO:0042699)
- FSHR: involved in, ISS

forebrain cell migration (biological process, GO:0021885)
- TYRO3: involved in, ISS

forelimb morphogenesis (biological process, GO:0035136)
- TFAP2B: involved in, ISS

fructosamine catabolic process (biological process, GO:0030392)
- ALDH1A1: involved in, ISS

fructose 6-phosphate metabolic process (biological process, GO:0006002)
- HK2: involved in, ISS

fructose import across plasma membrane (biological process, GO:1990539)
- SLC2A5: involved in, ISS

glial cell migration (biological process, GO:0008347)
- TGFB2: involved in, ISS

glial cell-derived neurotrophic factor receptor signaling pathway (biological process, GO:0035860)
- SULF1: involved in, ISS

glomerular filtration (biological process, GO:0003094)
- CD34: involved in, ISS

glomerulus development (biological process, GO:0032835)
- PTPRO: involved in, ISS

glomerulus morphogenesis (biological process, GO:0072102)
- MTSS1: involved in, ISS

glucocorticoid biosynthetic process (biological process, GO:0006704)
- STAR: involved in, ISS

glucose 6-phosphate metabolic process (biological process, GO:0051156)
- HK2: involved in, ISS

glucose homeostasis (biological process, GO:0042593)
- BGLAP: involved in, ISS
- MBD5 (Methyl-CpG-binding domain protein 5): involved in, ISS
- INPP5K: involved in, ISS
- IL6: involved in, ISS

glucose metabolic process (biological process, GO:0006006)
- TFAP2B: involved in, ISS
- APOD: involved in, ISS

glutamate metabolic process (biological process, GO:0006536)
- GOT2: involved in, ISS

glycerol biosynthetic process (biological process, GO:0006114)
- GOT1: involved in, ISS

glycogen biosynthetic process (biological process, GO:0005978)
- GBE1: involved in, ISS

glycoprotein biosynthetic process (biological process, GO:0009101)
- DDOST: involved in, ISS
- DAD1: involved in, ISS

glycosaminoglycan catabolic process (biological process, GO:0006027)
- HYAL3: involved in, ISS

granulocyte chemotaxis (biological process, GO:0071621)
- B1AB88: involved in, ISS
- ANXA1: involved in, ISS

granzyme-mediated programmed cell death signaling pathway (biological process, GO:0140507)
- GSDME: involved in, ISS

hair follicle development (biological process, GO:0001942)
- INHBA: involved in, ISS
- TGFB2: involved in, ISS

heart development (biological process, GO:0007507)
- CXADR: involved in, ISS
- RAMP2: involved in, ISS
- BMP2: involved in, ISS
- TGFB2: involved in, ISS

heart induction (biological process, GO:0003129)
- BMP2: involved in, ISS

heart morphogenesis (biological process, GO:0003007)
- TGFB2: involved in, ISS

heart valve formation (biological process, GO:0003188)
- Scx: involved in, ISS

heart valve morphogenesis (biological process, GO:0003179)
- Scx: involved in, ISS

hematopoietic progenitor cell differentiation (biological process, GO:0002244)
- TGFB1: involved in, ISS
- INHBA: involved in, ISS
- E0A923: involved in, ISS

hematopoietic stem cell proliferation (biological process, GO:0071425)
- ANG: involved in, ISS
- CD34: involved in, ISS

hemoglobin biosynthetic process (biological process, GO:0042541)
- INHBA: involved in, ISS
- INHA: involved in, ISS

hemopoiesis (biological process, GO:0030097)
- CD34: involved in, ISS

heparan sulfate proteoglycan metabolic process (biological process, GO:0030201)
- SULF1: involved in, ISS

hepatocyte proliferation (biological process, GO:0072574)
- IL6: involved in, ISS

heterophilic cell-cell adhesion (biological process, GO:0007157)
- CXADR: involved in, ISS

heterotypic cell-cell adhesion (biological process, GO:0034113)
- RNASE10 (Inactive ribonuclease-like protein 10): involved in, ISS

hindlimb morphogenesis (biological process, GO:0035137)
- TFAP2B: involved in, ISS

homeostasis of number of cells within a tissue (biological process, GO:0048873)
- F2R: involved in, ISS

homocysteine metabolic process (biological process, GO:0050667)
- DPEP1: involved in, ISS

homophilic cell-cell adhesion (biological process, GO:0007156)
- PTPRM: involved in, ISS
- CDH17: involved in, ISS

homotypic cell-cell adhesion (biological process, GO:0034109)
- CXADR: involved in, ISS

hormone biosynthetic process (biological process, GO:0042446)
- CYP17A1: involved in, ISS

host-mediated activation of viral transcription (biological process, GO:0043923)
- HPN: involved in, ISS in interaction with taxon 10407

host-mediated suppression of viral transcription (biological process, GO:0043922)
- B1AB88: involved in, ISS in interaction with taxon 11676
- INPP5K: involved in, ISS in interaction with taxon 10407

hyaluronan biosynthetic process (biological process, GO:0030213)
- Q8HZJ3: involved in, ISS

hyaluronan catabolic process (biological process, GO:0030214)
- TGFB1: involved in, ISS
- E0A923: involved in, ISS
- HYAL3: involved in, ISS

hyaluronan metabolic process (biological process, GO:0030212)
- HYAL3: involved in, ISS

hydrogen peroxide transmembrane transport (biological process, GO:0080170)
- AQP11: involved in, ISS

immature B cell differentiation (biological process, GO:0002327)
- FNIP1: involved in, ISS

immune complex clearance (biological process, GO:0002434)
- CLU: involved in, ISS

immune response (biological process, GO:0006955)
- FTH1: involved in, ISS

immune response-regulating signaling pathway (biological process, GO:0002764)
- F7BJD8: involved in, ISS

in utero embryonic development (biological process, GO:0001701)
- IGF2: involved in, ISS

inflammatory response (biological process, GO:0006954)
- F2R: involved in, ISS
- B1AB88: involved in, ISS
- ANXA1: involved in, ISS
- HYAL3: involved in, ISS
- AIF1: involved in, ISS

inflammatory response to antigenic stimulus (biological process, GO:0002437)
- HMGB2: involved in, ISS

innate immune response in mucosa (biological process, GO:0002227)
- LTF: involved in, ISS

innervation (biological process, GO:0060384)
- SULF1: involved in, ISS

insulin-like growth factor receptor signaling pathway (biological process, GO:0048009)
- IGF1: involved in, ISS

interleukin-10-mediated signaling pathway (biological process, GO:0140105)
- IL10: involved in, ISS

interleukin-18-mediated signaling pathway (biological process, GO:0035655)
- IL18: involved in, ISS

interleukin-6-mediated signaling pathway (biological process, GO:0070102)
- IL6: involved in, ISS

intestinal absorption (biological process, GO:0050892)
- LEP: involved in, ISS

intracellular calcium ion homeostasis (biological process, GO:0006874)
- B1AB88: involved in, ISS

intracellular cholesterol transport (biological process, GO:0032367)
- STAR: involved in, ISS

intracellular iron ion homeostasis (biological process, GO:0006879)
- MYC: involved in, ISS

intracellular pH elevation (biological process, GO:0051454)
- CFTR: involved in, ISS

intracellular protein localization (biological process, GO:0008104)
- AHI1: involved in, ISS

intracellular signal transduction (biological process, GO:0035556)
- PPM1F: involved in, ISS

intracellular water homeostasis (biological process, GO:0009992)
- AQP11: involved in, IMP PMID:27107718

intracellular zinc ion homeostasis (biological process, GO:0006882)
- MT3: involved in, ISS

intrinsic apoptotic signaling pathway (biological process, GO:0097193)
- F6R6C2: involved in, ISS
- CLU: involved in, ISS

intrinsic apoptotic signaling pathway in response to DNA damage (biological process, GO:0008630)
- FNIP2: involved in, ISS

keratinocyte differentiation (biological process, GO:0030216)
- MED1: involved in, ISS

kidney development (biological process, GO:0001822)
- TFAP2B: involved in, ISS
- SULF1: involved in, ISS
- MME: involved in, ISS

lamellipodium assembly (biological process, GO:0030032)
- PTPRO: involved in, ISS

learning or memory (biological process, GO:0007611)
- BGLAP: involved in, ISS

lens development in camera-type eye (biological process, GO:0002088)
- MED1: involved in, ISS

leptin-mediated signaling pathway (biological process, GO:0033210)
- LEP: involved in, ISS

leukotriene signaling pathway (biological process, GO:0061737)
- RGS1: involved in, ISS

limb joint morphogenesis (biological process, GO:0036022)
- SULF1: involved in, ISS

lipid catabolic process (biological process, GO:0016042)
- F6ZL17 (Serum amyloid A protein): involved in, ISS

lipid metabolic process (biological process, GO:0006629)
- APOD: involved in, ISS

liver regeneration (biological process, GO:0097421)
- IL6: involved in, ISS

lung vasculature development (biological process, GO:0060426)
- BMP2: involved in, ISS

lymph node development (biological process, GO:0048535)
- RIPK3: involved in, ISS

lymphocyte chemotaxis (biological process, GO:0048247)
- B1AB88: involved in, ISS

mRNA 5'-splice site recognition (biological process, GO:0000395)
- PSIP1: involved in, ISS

mRNA stabilization (biological process, GO:0048255)
- VIP (Glucagon / GIP / secretin / VIP family domain-containing protein): involved in, ISS

mRNA transcription by RNA polymerase II (biological process, GO:0042789)
- MED1: involved in, ISS

macrophage activation (biological process, GO:0042116)
- TLR4: involved in, ISS PMID:10835634

macrophage chemotaxis (biological process, GO:0048246)
- B1AB88: involved in, ISS

macrophage differentiation (biological process, GO:0030225)
- VEGFA: involved in, ISS

maintenance of lens transparency (biological process, GO:0036438)
- ALDH1A1: involved in, ISS

maintenance of protein localization in endoplasmic reticulum (biological process, GO:0035437)
- HSPA5: involved in, ISS

male gonad development (biological process, GO:0008584)
- NR5A1: involved in, ISS
- INHBA: involved in, ISS

male meiotic nuclear division (biological process, GO:0007140)
- ASZ1: involved in, ISS

mast cell activation (biological process, GO:0045576)
- CHGA: involved in, ISS

mast cell chemotaxis (biological process, GO:0002551)
- CHGA: involved in, ISS

mast cell degranulation (biological process, GO:0043303)
- CHGA: involved in, ISS

megakaryocyte development (biological process, GO:0035855)
- MED1: involved in, ISS

meiotic cell cycle (biological process, GO:0051321)
- FKBP6: involved in, ISS

melanin biosynthetic process (biological process, GO:0042438)
- ASIP: involved in, ISS

melatonin biosynthetic process (biological process, GO:0030187)
- AANAT: involved in, ISS

membrane hyperpolarization (biological process, GO:0060081)
- CFTR: involved in, ISS

membrane protein intracellular domain proteolysis (biological process, GO:0031293)
- TGFB1: involved in, ISS

membrane protein proteolysis (biological process, GO:0033619)
- NAPSA: involved in, ISS
- F7BJD8: involved in, ISS

mesangial cell-matrix adhesion (biological process, GO:0035759)
- CD34: involved in, ISS

mesenchymal cell differentiation (biological process, GO:0048762)
- BMP2: involved in, ISS

mesenchyme migration (biological process, GO:0090131)
- ACTA1: involved in, ISS
- ACTG2: involved in, ISS
- ACTA2: involved in, ISS
- ACTC1: involved in, ISS

mesoderm formation (biological process, GO:0001707)
- Scx: involved in, ISS

metanephric mesenchymal cell differentiation (biological process, GO:0072162)
- STAT1: involved in, ISS

metanephric mesenchymal cell proliferation involved in metanephros development (biological process, GO:0072136)
- STAT1: involved in, ISS

metanephros development (biological process, GO:0001656)
- F7BJD8: involved in, ISS

methylation (biological process, GO:0032259)
- COMT: involved in, ISS

microglia differentiation (biological process, GO:0014004)
- QKI: involved in, ISS

microtubule bundle formation (biological process, GO:0001578)
- GAS2L1: involved in, ISS

mitochondrial electron transport, NADH to ubiquinone (biological process, GO:0006120)
- MT-ND2: involved in, ISS
- MT-ND5: involved in, ISS
- MT-ND3: involved in, ISS
- MT-ND6: involved in, ISS
- MT-ND4: involved in, ISS
- MT-ND1: involved in, ISS

mitochondrial respiratory chain complex I assembly (biological process, GO:0032981)
- MT-ND2: involved in, ISS
- MT-ND5: involved in, ISS
- MT-ND6: involved in, ISS
- MT-ND4: involved in, ISS
- MT-ND1: involved in, ISS

mitochondrion organization (biological process, GO:0007005)
- CXADR: involved in, ISS
- CAV2: involved in, ISS

monoacylglycerol biosynthetic process (biological process, GO:0006640)
- PLA2G4A: involved in, ISS

monocyte activation (biological process, GO:0042117)
- HYAL3: involved in, ISS

monocyte chemotaxis (biological process, GO:0002548)
- B1AB88: involved in, ISS
- ANXA1: involved in, ISS
- PTPRO: involved in, ISS

monocyte differentiation (biological process, GO:0030224)
- VEGFA: involved in, ISS

motor neuron migration (biological process, GO:0097475)
- VEGFA: involved in, ISS

multicellular organismal-level water homeostasis (biological process, GO:0050891)
- CFTR: involved in, ISS

muscle cell differentiation (biological process, GO:0042692)
- DUSP29: involved in, ISS

myelination (biological process, GO:0042552)
- MPZ: involved in, ISS

myoblast migration involved in skeletal muscle regeneration (biological process, GO:0014839)
- MSTN: involved in, ISS

necroptotic process (biological process, GO:0070266)
- MLKL (Protein kinase domain-containing protein): involved in, ISS
- RIPK3: involved in, ISS

necroptotic signaling pathway (biological process, GO:0097527)
- TNF (Tumor necrosis factor): involved in, ISS

negative regulation of 3'-UTR-mediated mRNA stabilization (biological process, GO:1905869)
- QKI: involved in, ISS

negative regulation of B cell proliferation (biological process, GO:0030889)
- IL10: involved in, ISS

negative regulation of BMP signaling pathway (biological process, GO:0030514)
- SKI: involved in, ISS
- Q8MKB4: involved in, ISS

negative regulation of CD8-positive, alpha-beta T cell differentiation (biological process, GO:0043377)
- SLC4A2: involved in, ISS

negative regulation of CD8-positive, alpha-beta T cell proliferation (biological process, GO:2000565)
- SLC4A2: involved in, ISS

negative regulation of D-glucose import across plasma membrane (biological process, GO:0046325)
- LEP: involved in, ISS

negative regulation of D-glucose transmembrane transport (biological process, GO:0010829)
- INPP5K: involved in, ISS

negative regulation of DNA-templated transcription (biological process, GO:0045892)
- TGFB1: involved in, ISS
- HSPA8: involved in, ISS
- CAPN3: involved in, ISS
- PPM1F: involved in, ISS
- BMP2: involved in, ISS
- TFAP2B: involved in, ISS
- E0A923: involved in, ISS
- TP53: involved in, ISS
- NKX3-1: involved in, ISS
- INPP5K: involved in, ISS
- MDM2: involved in, ISS
- CTNNB1: involved in, ISS
- BMAL1: involved in, ISS

negative regulation of ERK1 and ERK2 cascade (biological process, GO:0070373)
- DUSP29: involved in, ISS

negative regulation of G1/S transition of mitotic cell cycle (biological process, GO:2000134)
- INHBA: involved in, ISS

negative regulation of IRE1-mediated unfolded protein response (biological process, GO:1903895)
- HSPA5: involved in, ISS

negative regulation of Lewy body formation (biological process, GO:0140123)
- IFNB1: involved in, ISS

negative regulation of SMAD protein signal transduction (biological process, GO:0060392)
- SKI: involved in, ISS

negative regulation of T cell migration (biological process, GO:2000405)
- APOD: involved in, ISS

negative regulation of T-helper 2 cell differentiation (biological process, GO:0045629)
- ANXA1: involved in, ISS

negative regulation of TOR signaling (biological process, GO:0032007)
- FNIP1: involved in, ISS
- BMAL1: involved in, ISS

negative regulation of activation of membrane attack complex (biological process, GO:0001971)
- CLU: involved in, ISS

negative regulation of activin receptor signaling pathway (biological process, GO:0032926)
- SKI: involved in, ISS
- MAGI2: involved in, ISS

negative regulation of adenylate cyclase-activating G protein-coupled receptor signaling pathway (biological process, GO:0106072)
- PDE2A: involved in, ISS

negative regulation of amyloid fibril formation (biological process, GO:1905907)
- CLU: involved in, ISS

negative regulation of angiogenesis (biological process, GO:0016525)
- SULF1: involved in, ISS
- STAT1: involved in, ISS
- PTPRM: involved in, ISS

negative regulation of apoptotic process (biological process, GO:0043066)
- ANG: involved in, ISS
- CAPN3: involved in, ISS
- HPN: involved in, ISS
- TFAP2B: involved in, ISS; acts upstream of negative effect, ISS
- VEGFA: involved in, ISS
- IGF1: involved in, ISS
- AHI1: involved in, ISS
- MED1: involved in, ISS
- LTF: involved in, ISS (occurs in osteoblast)
- Scx: involved in, ISS

negative regulation of appetite by leptin-mediated signaling pathway (biological process, GO:0038108)
- LEP: involved in, ISS

negative regulation of astrocyte differentiation (biological process, GO:0048712)
- Q8MKB4: involved in, ISS

negative regulation of autophagy (biological process, GO:0010507)
- LEP: involved in, ISS

negative regulation of axon extension (biological process, GO:0030517)
- MT3: involved in, ISS

negative regulation of blood vessel endothelial cell migration (biological process, GO:0043537)
- TGFB1: involved in, ISS
- E0A923: involved in, ISS

negative regulation of bone development (biological process, GO:1903011)
- BGLAP: involved in, ISS

negative regulation of calcium ion transport (biological process, GO:0051926)
- INPP5K: involved in, ISS

negative regulation of canonical NF-kappaB signal transduction (biological process, GO:0043124)
- STAT1: involved in, ISS
- ESR1: involved in, ISS

negative regulation of canonical Wnt signaling pathway (biological process, GO:0090090)
- PTPRO: involved in, ISS

negative regulation of cardiac muscle cell differentiation (biological process, GO:2000726)
- BMP2: involved in, ISS

negative regulation of cardiac muscle cell proliferation (biological process, GO:0060044)
- Q8MKB4: involved in, ISS

negative regulation of catalytic activity (biological process, GO:0043086)
- TIMP1: involved in, ISS

negative regulation of catecholamine secretion (biological process, GO:0033604)
- CHGA: involved in, ISS

negative regulation of cell cycle (biological process, GO:0045786)
- TGFB1: involved in, ISS
- BMP2: involved in, ISS
- E0A923: involved in, ISS
- A2T0Y1: involved in, ISS

negative regulation of cell cycle G1/S phase transition (biological process, GO:1902807)
- TMSB4 (Thymosin beta-4): involved in, ISS

negative regulation of cell division (biological process, GO:0051782)
- MYC: involved in, ISS

negative regulation of cell growth (biological process, GO:0030308)
- TGFB1: involved in, ISS
- INHBA: involved in, ISS
- E0A923: involved in, ISS
- HYAL3: involved in, ISS
- TGFB2: involved in, ISS
- MT3: involved in, ISS

negative regulation of cell migration (biological process, GO:0030336)
- MAGI2: involved in, ISS
- DPYSL3: involved in, ISS
- SULF1: involved in, ISS
- DPEP1: involved in, ISS

negative regulation of cell population proliferation (biological process, GO:0008285)
- F2R: involved in, ISS
- SKI: involved in, ISS
- TGFB1: involved in, ISS
- INHBA: involved in, ISS
- BMP2: involved in, ISS
- TFAP2B: involved in, ISS
- TES: involved in, ISS
- E0A923: involved in, ISS
- MAGI2: involved in, ISS
- TGFB3: involved in, ISS
- TGFB2: involved in, ISS
- FTH1: involved in, ISS
- CTNNB1: involved in, ISS

negative regulation of cell proliferation involved in contact inhibition (biological process, GO:0060244)
- PAK1: involved in, ISS

negative regulation of cell-cell adhesion mediated by cadherin (biological process, GO:2000048)
- TGFB1: involved in, ISS
- E0A923: involved in, ISS

negative regulation of chondrocyte proliferation (biological process, GO:1902731)
- BMPR1B: involved in, ISS

negative regulation of coagulation (biological process, GO:0050819)
- PROC: involved in, ISS

negative regulation of cold-induced thermogenesis (biological process, GO:0120163)
- QKI: involved in, ISS

negative regulation of complement activation (biological process, GO:0045916)
- CLU: involved in, ISS

negative regulation of complement-dependent cytotoxicity (biological process, GO:1903660)
- CLU: involved in, ISS

negative regulation of cytokine production involved in immune response (biological process, GO:0002719)
- IL10: involved in, ISS

negative regulation of cytokine production involved in inflammatory response (biological process, GO:1900016)
- APOD: involved in, ISS

negative regulation of dephosphorylation (biological process, GO:0035305)
- INPP5K: involved in, ISS

negative regulation of endopeptidase activity (biological process, GO:0010951)
- TIMP1: involved in, ISS

negative regulation of endothelial cell apoptotic process (biological process, GO:2000352)
- RAMP2: involved in, ISS

negative regulation of endothelial cell migration (biological process, GO:0010596)
- PTPRM: involved in, ISS

negative regulation of endothelial cell proliferation (biological process, GO:0001937)
- CAV2: involved in, ISS
- SULF1: involved in, ISS
- STAT1: involved in, ISS
- PTPRM: involved in, ISS

negative regulation of eosinophil extravasation (biological process, GO:2000420)
- PTGER4: involved in, ISS

negative regulation of epithelial cell proliferation (biological process, GO:0050680)
- TGFB1: involved in, ISS
- MTSS1: involved in, ISS
- HPN: involved in, ISS
- E0A923: involved in, ISS
- NKX3-1: involved in, ISS
- TGFB2: involved in, ISS
- AQP11: involved in, ISS

negative regulation of epithelial cell proliferation involved in prostate gland development (biological process, GO:0060770)
- NKX3-1: involved in, ISS

negative regulation of epithelial to mesenchymal transition (biological process, GO:0010719)
- HPN: involved in, ISS

negative regulation of exocytosis (biological process, GO:0045920)
- ANXA1: involved in, ISS

negative regulation of extrinsic apoptotic signaling pathway in absence of ligand (biological process, GO:2001240)
- IFI6: involved in, ISS

negative regulation of fat cell differentiation (biological process, GO:0045599)
- TGFB1: involved in, ISS
- E0A923: involved in, ISS
- BMAL1: involved in, ISS

negative regulation of ferroptosis (biological process, GO:0110076)
- FTH1: involved in, ISS

negative regulation of fibroblast growth factor receptor signaling pathway (biological process, GO:0040037)
- SULF1: involved in, ISS

negative regulation of fibroblast migration (biological process, GO:0010764)
- HYAL3: involved in, ISS

negative regulation of focal adhesion assembly (biological process, GO:0051895)
- APOD: involved in, ISS

negative regulation of gene expression (biological process, GO:0010629)
- TGFB1: involved in, ISS
- B1AB88: involved in, ISS
- F6ZL17: involved in, ISS
- E0A923: involved in, ISS
- CD34: involved in, ISS
- HMGB2: involved in, ISS

negative regulation of glomerular filtration (biological process, GO:0003105)
- F2R: involved in, ISS

negative regulation of glycogen biosynthetic process (biological process, GO:0045719)
- INPP5K: involved in, ISS

negative regulation of growth (biological process, GO:0045926)
- P02801: involved in, ISS
- P02800: involved in, ISS

negative regulation of hematopoietic stem cell differentiation (biological process, GO:1902037)
- TMSB4: involved in, ISS

negative regulation of hyaluronan biosynthetic process (biological process, GO:1900126)
- TGFB1: involved in, ISS
- E0A923: involved in, ISS

negative regulation of inflammatory response (biological process, GO:0050728)
- PTGER4: involved in, ISS
- IL10: involved in, ISS
- TYRO3: involved in, ISS
- PROC: involved in, ISS
- PTGIS: involved in, ISS

negative regulation of innate immune response (biological process, GO:0045824)
- TYRO3: involved in, ISS

negative regulation of insulin receptor signaling pathway (biological process, GO:0046627)
- INPP5K: involved in, ISS

negative regulation of insulin-like growth factor receptor signaling pathway (biological process, GO:0043569)
- NKX3-1: involved in, ISS

negative regulation of integrin activation (biological process, GO:0033624)
- PTGER4: involved in, ISS

negative regulation of interleukin-2 production (biological process, GO:0032703)
- CD34: involved in, ISS

negative regulation of interleukin-6 production (biological process, GO:0032715)
- IL10: involved in, ISS

negative regulation of intrinsic apoptotic signaling pathway in response to DNA damage (biological process, GO:1902230)
- CLU: involved in, ISS

negative regulation of keratinocyte proliferation (biological process, GO:0010839)
- MED1: involved in, ISS

negative regulation of lipopolysaccharide-mediated signaling pathway (biological process, GO:0031665)
- LTF: involved in, ISS

negative regulation of lipoprotein lipid oxidation (biological process, GO:0060588)
- APOD: involved in, ISS

negative regulation of macrophage cytokine production (biological process, GO:0010936)
- TGFB1: involved in, ISS
- E0A923: involved in, ISS
- TGFB3: involved in, ISS
- TGFB2: involved in, ISS

negative regulation of macrophage differentiation (biological process, GO:0045650)
- QKI: involved in, ISS

negative regulation of membrane protein ectodomain proteolysis (biological process, GO:0051045)
- IL10: involved in, ISS

negative regulation of metanephric nephron tubule epithelial cell differentiation (biological process, GO:0072308)
- STAT1: involved in, ISS

negative regulation of miRNA catabolic process (biological process, GO:2000626)
- QKI: involved in, ISS

negative regulation of microtubule depolymerization (biological process, GO:0007026)
- GAS2L1: involved in, ISS

negative regulation of mitochondrial depolarization (biological process, GO:0051902)
- IFI6: involved in, ISS
- ALB: involved in, ISS
